Organism: Mus musculus
Source: Mouse Genome Informatics, Mammalian Phenotype annotations of single-gene genotypes

Genes whose perturbation gives this phenotype (3):
- Ifnar1 (interferon (alpha and beta) receptor 1): Ifnar1<tm1Pjh>/Ifnar1<tm1Pjh> PMID:7479980
- Muc4 (mucin 4): Muc4<tm1Unc>/Muc4<tm1Unc>
- Stat1 (signal transducer and activator of transcription 1): Stat1<tm1Rds>/Stat1<tm1Rds> PMID:11390995; Stat1<tm1Dlv>/Stat1<tm1Dlv> PMID:11390995

Phenotype: increased susceptibility to Togaviridae infection
increase in the likelihood that an organism will develop ill effects from infection with a Togaviridae virus or from components of or toxins produced by a Togaviridae virus
Identifier: MP:0020940
Parent terms: is a increased susceptibility to Riboviria infection; is a abnormal susceptibility to Togaviridae infection
Child terms with annotated genes: increased susceptibility to Togaviridae infection induced morbidity/mortality (1)
